# positive regulation of mRNA metabolic process

Organism: Homo sapiens
Source: Harmonizome dataset GO Biological Process Annotations 2023
Set type: biological process
Association: gene-biological process associations from curated gene annotations
Measurement: association by literature curation

Any process that activates or increases the frequency, rate or extent of mRNA metabolic process. (Gene Ontology, GO_1903313)

Genes (13):
CNOT1 CNOT7 CNOT8 GTPBP1 KHSRP MOV10 NUDT21 PNPT1 PRR5L TTC5 UPF1 ZC3H12A ZC3HAV1

Link: http://amigo.geneontology.org/amigo/term/GO_1903313
